# nucleotide-sugar biosynthetic process

Organism: Xenopus tropicalis
Source: Gene Ontology annotations
Aspect: biological process
Evidence codes: IEA electronic annotation

The chemical reactions and pathways resulting in the formation of nucleotide-sugars, any nucleotide-carbohydrate in which the distal phosphoric residue of a nucleoside 5'-diphosphate is in glycosidic linkage with a monosaccharide or monosaccharide derivative.

Genes annotated directly (1):
- gfus (GDP-L-fucose synthase): acts upstream of or within, IEA

Further genes annotated to more specific terms (18):
- gnpnat1 (glucosamine-phosphate N-acetyltransferase 1)
- pmm2 (phosphomannomutase 2)
- ugdhl (UDP-glucose dehydrogenase like)
- gmppb (GDP-mannose pyrophosphorylase B)
- fpgt (fucose-1-phosphate guanylyltransferase)
- LOC116410499
- mpi (mannose phosphate isomerase)
- fcsk (fucose kinase)
- pmm1 (phosphomannomutase 1)
- uap1 (UDP-N-acetylglucosamine pyrophosphorylase 1)
- ugdh (UDP-glucose 6-dehydrogenase)
- gfpt1 (glutamine--fructose-6-phosphate transaminase 1)
- uxs1 (UDP-glucuronate decarboxylase 1)
- fpgtl (fucose-1-phosphate guanylyltransferase like)
- pgm3 (phosphoglucomutase 3)
- gfpt2 (glutamine-fructose-6-phosphate transaminase 2)
- gmds (GDP-mannose 4,6-dehydratase)
- uap1l1 (UDP-N-acetylglucosamine pyrophosphorylase 1 like 1)

Identifier: GO:0009226
Synonyms: nucleotide-sugar anabolism; nucleotide-sugar biosynthesis; nucleotide-sugar formation; nucleotide-sugar synthesis
Parent terms: is a nucleotide-sugar metabolic process; is a carbohydrate derivative biosynthetic process; is a nucleoside phosphate biosynthetic process
Child terms with annotated genes: UDP-N-acetylglucosamine biosynthetic process (6); UDP-glucuronate biosynthetic process (2); GDP-mannose biosynthetic process (4); UDP-D-xylose biosynthetic process (1); GDP-L-fucose biosynthetic process (6)
